microRNA set: RP11-471M2.2
Species: Homo sapiens
Database: miEAA, NPInter mature

microRNAs (6):
hsa-miR-25-3p hsa-miR-363-5p hsa-miR-367-3p hsa-miR-382-5p hsa-miR-92a-1-5p hsa-miR-92b-3p
